Gene set: PIP2(18:0/16:0)
Species: Homo sapiens
Database: Harmonizome dataset HMDB Metabolites of Enzymes
Link: http://www.hmdb.ca/metabolites/HMDB10059
Set type: metabolite
Association: protein-metabolite associations by manual literature curation
Measurement: association by literature curation

Genes (80):
- ACAP1 (ArfGAP with coiled-coil, ankyrin repeat and PH domains 1)
- ASAP1 (ArfGAP with SH3 domain, ankyrin repeat and PH domain 1)
- ATP10A (ATPase phospholipid transporting 10A (putative))
- ATP10B (ATPase phospholipid transporting 10B (putative))
- ATP10D (ATPase phospholipid transporting 10D (putative))
- ATP11A (ATPase phospholipid transporting 11A)
- ATP11B (ATPase phospholipid transporting 11B (putative))
- ATP11C (ATPase phospholipid transporting 11C (ATP11C blood group))
- ATP8A1 (ATPase phospholipid transporting 8A1)
- ATP8A2 (ATPase phospholipid transporting 8A2)
- ATP8B1 (ATPase phospholipid transporting 8B1)
- ATP8B2 (ATPase phospholipid transporting 8B2)
- ATP8B3 (ATPase phospholipid transporting 8B3)
- ATP8B4 (ATPase phospholipid transporting 8B4 (putative))
- ATP9A (ATPase phospholipid transporting 9A)
- CAVIN2 (caveolae associated protein 2)
- INPP5D (inositol polyphosphate-5-phosphatase D)
- INPPL1 (inositol polyphosphate phosphatase like 1)
- PIGA (phosphatidylinositol glycan anchor biosynthesis class A)
- PIGB (phosphatidylinositol glycan anchor biosynthesis class B)
- PIGC (phosphatidylinositol glycan anchor biosynthesis class C)
- PIGF (phosphatidylinositol glycan anchor biosynthesis class F)
- PIGG (phosphatidylinositol glycan anchor biosynthesis class G (EMM blood group))
- PIGH (phosphatidylinositol glycan anchor biosynthesis class H)
- PIGL (phosphatidylinositol glycan anchor biosynthesis class L)
- PIGM (phosphatidylinositol glycan anchor biosynthesis class M)
- PIGN (phosphatidylinositol glycan anchor biosynthesis class N)
- PIGO (phosphatidylinositol glycan anchor biosynthesis class O)
- PIGQ (phosphatidylinositol glycan anchor biosynthesis class Q)
- PIGS (phosphatidylinositol glycan anchor biosynthesis class S)
- PIGT (phosphatidylinositol glycan anchor biosynthesis class T)
- PIGU (phosphatidylinositol glycan anchor biosynthesis class U)
- PIGV (phosphatidylinositol glycan anchor biosynthesis class V)
- PIGW (phosphatidylinositol glycan anchor biosynthesis class W)
- PIGX (phosphatidylinositol glycan anchor biosynthesis class X)
- PIGY (phosphatidylinositol glycan anchor biosynthesis class Y)
- PIGZ (phosphatidylinositol glycan anchor biosynthesis class Z (Gwada blood group))
- PIK3C3 (phosphatidylinositol 3-kinase catalytic subunit type 3)
- PIK3CA (phosphatidylinositol-4,5-bisphosphate 3-kinase catalytic subunit alpha)
- PIK3CB (phosphatidylinositol-4,5-bisphosphate 3-kinase catalytic subunit beta)
- PIK3CD (phosphatidylinositol-4,5-bisphosphate 3-kinase catalytic subunit delta)
- PIK3CG (phosphatidylinositol-4,5-bisphosphate 3-kinase catalytic subunit gamma)
- PIP4P1 (phosphatidylinositol-4,5-bisphosphate 4-phosphatase 1)
- PIP4P2 (phosphatidylinositol-4,5-bisphosphate 4-phosphatase 2)
- PISD (phosphatidylserine decarboxylase)
- PITPNA (phosphatidylinositol transfer protein alpha)
- PITPNB (phosphatidylinositol transfer protein beta)
- PITPNC1 (phosphatidylinositol transfer protein cytoplasmic 1)
- PITPNM1 (phosphatidylinositol transfer protein membrane associated 1)
- PITPNM2 (phosphatidylinositol transfer protein membrane associated 2)
- PITPNM3 (PITPNM family member 3)
- PLA1A (phospholipase A1 member A)
- PLCB1 (phospholipase C beta 1)
- PLCB2 (phospholipase C beta 2)
- PLCB3 (phospholipase C beta 3)
- PLCB4 (phospholipase C beta 4)
- PLCD1 (phospholipase C delta 1)
- PLCD3 (phospholipase C delta 3)
- PLCD4 (phospholipase C delta 4)
- PLCE1 (phospholipase C epsilon 1)
- PLCG1 (phospholipase C gamma 1)
- PLCG2 (phospholipase C gamma 2)
- PLCH1 (phospholipase C eta 1)
- PLCH2 (phospholipase C eta 2)
- PLCXD1 (phosphatidylinositol specific phospholipase C X domain containing 1)
- PLCXD2 (phosphatidylinositol specific phospholipase C X domain containing 2)
- PLCXD3 (phosphatidylinositol specific phospholipase C X domain containing 3)
- PLCZ1 (phospholipase C zeta 1)
- PLEKHA8 (pleckstrin homology domain containing A8)
- PLSCR1 (phospholipid scramblase 1)
- PLSCR2 (phospholipid scramblase 2)
- PLSCR3 (phospholipid scramblase 3)
- PLSCR4 (phospholipid scramblase 4)
- PLSCR5 (phospholipid scramblase family member 5)
- PLTP (phospholipid transfer protein)
- PREX1 (phosphatidylinositol-3,4,5-trisphosphate dependent Rac exchange factor 1)
- PTDSS1 (phosphatidylserine synthase 1)
- PTDSS2 (phosphatidylserine synthase 2)
- PTEN (phosphatase and tensin homolog)
- TPTE2 (transmembrane phosphoinositide 3-phosphatase and tensin homolog 2)
